Organism: Caenorhabditis elegans
Source: WormEnrichr library GO Biological Process 2018
Set type: genes annotated to a Gene Ontology biological process

Genes (98):
- bas-1 (Aromatic-L-amino-acid decarboxylase)
- ceh-36 (Homeobox protein ceh-36)
- cng-1 (Cyclic nucleotide-binding domain-containing protein)
- F18E3.10 (Serpentine Receptor, class H)
- glc-3 (Ig-like domain-containing protein)
- hen-1 (HEsitatioN behavior)
- odr-2 (Homolog of Odr-2 (Two);Protein quiver;Protein sleepless)
- sra-1 (Serpentine receptor class alpha-1)
- sra-2 (Serpentine receptor class alpha-2)
- sra-3 (Serpentine receptor class alpha-3)
- sra-4 (Serpentine receptor class alpha-4)
- sra-6 (Serpentine receptor class alpha-6)
- sra-7 (Serpentine receptor class alpha-7)
- sra-8 (Serpentine receptor class alpha-8)
- sra-9 (Serpentine receptor class alpha-9)
- srh-111 (Serpentine Receptor, class T)
- srh-112 (Serpentine Receptor, class T)
- srh-113 (Serpentine Receptor, class H)
- srh-115 (Serpentine Receptor, class H)
- srh-116 (Serpentine Receptor, class H)
- srh-118 (Serpentine Receptor, class H)
- srh-119 (Serpentine Receptor, class H)
- srh-120 (Serpentine Receptor, class H)
- srh-122 (Serpentine Receptor, class H)
- srh-123 (Serpentine Receptor, class H)
- srh-125 (Serpentine Receptor, class H)
- srh-127 (Serpentine Receptor, class H)
- srh-128 (Serpentine Receptor, class H)
- srh-129 (Serpentine Receptor, class H)
- srh-130 (Serpentine Receptor, class H)
- srh-131 (Serpentine Receptor, class H)
- srh-132 (Serpentine Receptor, class H)
- srh-133 (Serpentine Receptor, class H)
- srh-134 (Serpentine Receptor, class H)
- srh-135 (Serpentine Receptor, class H)
- srh-136 (Serpentine Receptor, class H)
- srh-137 (Serpentine Receptor, class H)
- srh-138 (Serpentine Receptor, class H)
- srh-139 (Serpentine Receptor, class H)
- srh-140 (Serpentine Receptor, class H)
- srh-141 (Serpentine Receptor, class H)
- srh-142 (Serpentine Receptor, class H)
- srh-145 (Serpentine Receptor, class H)
- srh-146 (Serpentine Receptor, class H)
- srh-147 (Serpentine Receptor, class H)
- srh-148 (Serpentine Receptor, class H)
- srh-149 (Serpentine Receptor, class H)
- srh-213 (Serpentine Receptor, class H)
- srh-231 (Serpentine Receptor, class H)
- srh-233 (Serpentine Receptor, class H)
- srh-234 (Serpentine Receptor, class H)
- srh-235 (Serpentine Receptor, class H)
- srh-236 (Serpentine Receptor, class H)
- srh-237 (Serpentine Receptor, class H)
- srh-239 (Serpentine Receptor, class H)
- srh-240 (Serpentine Receptor, class H)
- srh-241 (Serpentine Receptor, class H)
- srh-243 (Serpentine Receptor, class H)
- srh-244 (Serpentine Receptor, class H)
- srh-245 (Serpentine Receptor, class H)
- srh-246 (Serpentine Receptor, class H)
- srh-247 (Serpentine Receptor, class H)
- srh-248 (Serpentine Receptor, class H)
- srh-250 (Serpentine Receptor, class H)
- srh-251 (Serpentine Receptor, class H)
- srh-252 (Serpentine Receptor, class H)
- srh-255 (Serpentine Receptor, class H)
- srh-257 (Serpentine Receptor, class H)
- srh-258 (Serpentine Receptor, class H)
- srh-264 (Serpentine Receptor, class H)
- srh-265 (Serpentine Receptor, class H)
- srh-266 (Serpentine Receptor, class H)
- srh-268 (Serpentine Receptor, class H)
- srh-269 (Serpentine Receptor, class H)
- srh-41 (Serpentine Receptor, class H)
- srh-42 (Serpentine Receptor, class H)
- srh-44 (Serpentine Receptor, class H)
- srh-45 (Serpentine Receptor, class H)
- srh-46 (Serpentine Receptor, class H)
- srh-47 (Serpentine Receptor, class H)
- srh-48 (Serpentine Receptor, class H)
- srh-49 (Serpentine Receptor, class H)
- srh-50 (Serpentine Receptor, class H)
- srh-51 (Serpentine Receptor, class H)
- srh-52 (Serpentine Receptor, class H)
- srh-55 (Serpentine Receptor, class H)
- srh-56 (Serpentine Receptor, class H)
- srh-57 (Serpentine Receptor, class H)
- srh-59 (Serpentine Receptor, class H)
- srh-60 (Serpentine Receptor, class H)
- srh-61 (Serpentine Receptor, class H)
- srh-62 (Serpentine Receptor, class H)
- srh-80 (Serpentine Receptor, class H)
- srh-85 (Serpentine Receptor, class H)
- srh-87 (Serpentine Receptor, class H)
- srh-88 (Serpentine Receptor, class H)
- srh-89 (Serpentine Receptor, class H)
- sri-14 (Serpentine Receptor, class I)

Gene list: srh-92
